Organism: Saccharomyces cerevisiae S288C
Source: Gene Ontology annotations
Aspect: biological process
Evidence codes: IMP mutant phenotype

Genes annotated directly (2):
- OCA5 (Oca5p): involved in, IMP PMID:36758548
- SIW14 (putative tyrosine protein phosphatase SIW14): involved in, IMP PMID:26828065

Further genes annotated to more specific terms (1):
DDP1

GO term: diphosphoinositol polyphosphate metabolic process
The chemical reactions and pathways involving a diphosphoinositol polyphosphate, 1,2,3,4,5,6-cyclohexanehexol with one or more diphosphate groups and multiple monophosphate groups attached.
Identifier: GO:0071543
Synonyms: diphosphoinositol polyphosphate metabolism
Parent terms: is a inositol phosphate metabolic process
Child terms with annotated genes: diphosphoinositol polyphosphate catabolic process (1)
